# caffeic acid

Organism: Homo sapiens
Source: DSigDB
Evidence: PubChem bioassay activity

Targets (10):
- GLS (glutaminase): Potency 1.9953 uM
- GAPDH (glyceraldehyde-3-phosphate dehydrogenase)
- MPI (mannose phosphate isomerase)
- EHMT2 (euchromatic histone lysine methyltransferase 2): Potency 3.1623 uM; Potency 10.6213 uM; Potency 11.2202 uM
- GAA (alpha glucosidase): Potency 7.9433 uM
- MCL1 (MCL1 apoptosis regulator, BCL2 family member)
- HSP90AA1 (heat shock protein 90 alpha family class A member 1)
- ALPL (alkaline phosphatase, biomineralization associated)
- ESR2 (estrogen receptor 2)
- GFER (growth factor, augmenter of liver regeneration)
